# cytoplasm (part 2 of 4)

Organism: Arabidopsis thaliana
Source: Gene Ontology annotations
Aspect: cellular component
Further genes annotated only to more specific terms: 9946
Evidence codes: EXP inferred from experiment; HDA high-throughput direct assay; IBA biological aspect of ancestor; IDA direct assay; IEA electronic annotation; IPI physical interaction; ISM sequence model; ISS sequence or structural similarity; NAS non-traceable author statement; TAS traceable author statement

The contents of a cell excluding the plasma membrane and nucleus, but including other subcellular structures.

Genes annotated directly, continued:
- PUM8: is active in, IBA | located in, IDA PMID:20214804; IEA
- Fes1A: located in, IDA PMID:20536787; IDA PMID:21443605; IEA; ISM
- ENP: located in, IDA PMID:33705718
- ECT4 (evolutionarily conserved C-terminal region 4): is active in, IBA | located in, EXP PMID:29643069; IEA
- GSTU26: is active in, IBA | located in, NAS PMID:12090627; ISM
- GSTU7: is active in, IBA | located in, NAS PMID:12090627; ISM
- AT5G43560: located in, IDA PMID:28351989; IEA
- PUM7 (pumilio 7): is active in, IBA | located in, IDA PMID:20214804; IEA
- MYB31: located in, IDA PMID:35781548
- RH20: is active in, IDA PMID:38971466; IBA
- ERD15: located in, IEA; ISS PMID:11683875
- AT1G65240: located in, IDA PMID:27872247
- EIF2: located in, HDA PMID:15610358; IDA PMID:20444226; IEA
- ATRZ-1A: located in, IDA PMID:20850334; IEA
- AT4G25930: located in, IDA PMID:30938771
- ROPGEF11: located in, IDA PMID:20551316; IEA
- IPT3: located in, EXP PMID:18184738; IEA
- AT2G32190: located in, IDA PMID:29272523; IEA
- ARLA1C: located in, HDA PMID:15610358
- AT3G21770: located in, HDA PMID:15610358
- SKD1: is active in, IBA | located in, IDA PMID:17468262; IDA PMID:20663085; IEA; ISM
- AT5G41950: located in, EXP PMID:26941089; IEA
- AT2G18740: colocalizes with, IDA PMID:30696706
- URH1: located in, EXP PMID:19293370; IEA
- LSM2: located in, EXP PMID:23221597; IEA
- FBP: is active in, IBA | located in, IDA PMID:21253566; IEA; ISM
- MSRB5: is active in, IBA | located in, IDA PMID:37035039
- CPSF100 (cleavage and polyadenylation specificity factor 100): located in, IDA PMID:19573236; IEA
- TOPP5: is active in, IBA | located in, EXP PMID:19329567; IEA
- PAO5: is active in, IBA | located in, EXP PMID:24550437; IDA PMID:24906355; IEA
- CUL3: is active in, IPI with AT4G30940 PMID:38213026
- HEN1: is active in, IBA | located in, IDA PMID:17442570; ISM
- AT5G47060 (hypothetical protein (DUF581)): located in, IDA PMID:24901469; IEA
- AT3G57620: located in, IDA PMID:34042158
- ATGSTF13: is active in, IBA | located in, NAS PMID:12090627
- GBF2: located in, IDA PMID:9193069
- AT4G18930: located in, IDA PMID:9148938; IEA; ISM
- ALDH10A8: located in, EXP PMID:21053011; EXP PMID:27725774; IEA
- SUV2: located in, IDA PMID:28556304; IEA
- RPT2 (Phototropic-responsive NPH3 family protein): is active in, IBA | located in, IDA PMID:22158466
- AT4G24110: colocalizes with, IDA PMID:30521026
- eIF4E3: located in, IEA; ISS
- AT5G19730: located in, HDA PMID:15610358
- AT2G27200: located in, EXP PMID:25319368; IEA
- AT4G23860 (PHD finger protein-like protein): located in, HDA PMID:15610358
- SHR: located in, EXP PMID:11565032; EXP PMID:15498493; EXP PMID:25124761; IEA
- OPR2: located in, IDA PMID:12445129; IEA; ISM
- AT3G11600: located in, IDA PMID:39838097
- PEL3: is active in, IBA | located in, IDA PMID:19828672
- PUM9: is active in, IBA | located in, IDA PMID:20214804; IEA; ISM
- BIK1 (botrytis-induced kinase1): located in, HDA PMID:15610358
- AT5G01650 (Tautomerase/MIF superfamily protein): located in, IDA PMID:33798552
- AT5G39890: located in, EXP PMID:24599061; IEA
- AT3G55070 (LisH/CRA/RING-U-box domains-containing protein): is active in, IBA | located in, IDA PMID:22676313; IEA
- AT3G15220 (Protein kinase superfamily protein): is active in, IBA | located in, HDA PMID:15469496
- AT4G02450: located in, EXP PMID:26163704; IEA; ISM
- ATP3: located in, HDA PMID:15610358
- FZF: located in, IDA PMID:31914389; ISS; IEA
- AT5G64180: located in, IDA PMID:40240780
- CPK34: is active in, IBA | located in, IDA PMID:19686372
- F2KP: located in, EXP PMID:18433157; IEA
- APX2: located in, EXP PMID:9144965; IEA; ISM
- PTP1: located in, HDA PMID:15610358; IDA PMID:19789277; IEA
- GRF8: is active in, IBA | located in, IDA PMID:36053201; IEA; ISM
- AGL14: located in, IDA PMID:24121311
- UK/UPRT1: is active in, IBA | located in, IDA PMID:17143579; IEA
- LEA3: located in, EXP PMID:25005920; IEA
- VPS15 (protein kinase family protein / WD-40 repeat family protein): located in, IDA PMID:21833541; IEA
- MKK3: located in, IDA PMID:28848569; IDA PMID:30081740; IEA
- PDF1.5: located in, IDA PMID:34638794
- GSTU13: is active in, IBA | located in, NAS PMID:12090627
- AT1G01100: colocalizes with, IDA PMID:30186745 | located in, ISM
- AT5G06370 (NC domain-containing protein-like protein): is active in, IBA | located in, IEA | part of, IDA PMID:27335453
- PUB22 (plant U-box 22): located in, EXP PMID:18664614; IEA
- PRF5: located in, IDA PMID:11977080; HDA PMID:15469496; ISM
- MAP65-1: is active in, IBA | located in, HDA PMID:15469496; IEA
- SAG101: located in, IDA PMID:22072959; IDA PMID:39939758; IEA
- ATNTT2: located in, HDA PMID:15610358
- AT1G22860: is active in, IBA | located in, IDA PMID:29463724; IEA; ISM
- AT1G10390: located in, IDA PMID:26989173
- AT1G56150: located in, IDA PMID:23759547; IEA
- PHOT1: is active in, IBA | located in, IDA PMID:12172018; IDA PMID:20031918; IEA
- NPY5: located in, IDA PMID:33705718
- MAP2A: is active in, IBA | located in, IDA PMID:11060042; IEA; ISM
- AT4G30940: is active in, IPI with CUL3 PMID:38213026
- AT3G08570: located in, IDA PMID:41296727
- ADF2: is active in, IBA | located in, HDA PMID:15610358; ISM
- ATK1: is active in, IBA | located in, IDA PMID:8597656
- AT1G29640: is active in, IBA | located in, IDA PMID:20238146; IEA
- AKINBETA1: located in, IDA PMID:30003611; ISM
- FYPP3: is active in, IBA | located in, EXP PMID:12468726; HDA PMID:15610358; IEA; ISM
- RSW10: is active in, IBA | located in, IDA PMID:17059404; IEA
- AHP1: is active in, IBA | located in, NAS PMID:11158442; IDA PMID:17122069; IDA PMID:18642946
- NRPB3 (DNA-directed RNA polymerase family protein): located in, HDA PMID:15610358; IDA PMID:26989174
- AT3G62220: located in, IDA PMID:35388459; IEA; ISM
- AT4G18950: located in, HDA PMID:15610358; IEA; ISM
- AT4G26170: located in, IDA PMID:17991462; IEA
- AT5G25440: located in, HDA PMID:15610358
- PPX1: is active in, IBA | located in, HDA PMID:15610358
- AT5G02760: located in, IDA PMID:26304848
- PHYA: located in, IDA PMID:12119377; EXP PMID:15707897; EXP PMID:21969386; IEA
- CTEXP: located in, IDA
- GSTU6: is active in, IBA | located in, NAS PMID:12090627; ISM
- GSTT3: located in, NAS PMID:12090627; ISM
- AT1G23390: located in, IDA PMID:23166809
- GSTU9: is active in, IBA | located in, NAS PMID:12090627; ISM
- AT5G20820: located in, EXP PMID:24312429; IEA
- PLDALPHA1: located in, EXP PMID:10198096; EXP PMID:11706190; IEA
- GSTU5: is active in, IBA | located in, ISM; ISS PMID:9165071
- AT1G11780: is active in, IBA | located in, IDA PMID:38432357; IEA
- ARC5: is active in, IBA | located in, EXP PMID:32005784; IEA; ISM
- PUB13: is active in, IBA | located in, IDA PMID:18552232; IEA
- LSM3B: located in, EXP PMID:23221597; IEA
- AAE3: located in, IDA PMID:22447686; IEA
- TOPP8: is active in, IBA | located in, EXP PMID:19329567; IEA; ISM
- GSTU4: is active in, IBA | located in, NAS PMID:12090627
- AT4G16830: is active in, IBA | located in, HDA PMID:15610358; IDA PMID:25783413
- AT3G03960 (TCP-1/cpn60 chaperonin family protein): located in, IDA PMID:21868675; IEA
- CCD1: located in, IDA PMID:16507088; IEA; ISM
- PKS1: located in, NAS PMID:10348744
- BLH1: located in, IDA PMID:15781858
- PIN1: located in, HDA PMID:15610358
- BT2: located in, IDA PMID:19054356; IEA; ISM
- ACL5: located in, TAS PMID:15894745
- TIL: is active in, IBA | located in, IDA PMID:24028869; IEA
- AT3G11770: is active in, IBA | located in, IDA PMID:28463111; IEA
- PDE331: located in, IDA PMID:37823353
- AT2G19400: is active in, IDA PMID:33215783 | located in, IEA
- LBA1: is active in, IBA | located in, IDA PMID:19602621; IDA PMID:24118551; IEA; ISM
- KNATM: located in, IDA PMID:18398054; IEA
- EDA35: colocalizes with, IDA PMID:30484867 | is active in, IBA | located in, IEA; ISM
- CPR1: is active in, IBA | located in, IDA PMID:19682297; IDA PMID:21873230; IEA
- ATMAK3 (Acyl-CoA N-acyltransferases (NAT) superfamily protein): located in, IDA PMID:12897255; IEA; ISM
- CIPK3: located in, HDA PMID:15610358; ISM
- LSM1B: located in, EXP PMID:23221597; EXP PMID:23620288; IEA
- IYO: located in, EXP PMID:21620701; IEA
- TPS04: located in, EXP PMID:18398052; IEA
- RRP45a: located in, IDA PMID:17351114; IEA; ISM
- AT5G27980: located in, EXP PMID:25005920; IEA; ISM
- SQN: located in, IDA PMID:18441215; IEA; ISM
- BT1: located in, IDA PMID:19054356; IEA; ISM
- FUS5: located in, EXP PMID:11029466; IEA; ISM
- TPR5: is active in, IDA PMID:40026265 | located in, IDA PMID:40015274; ISM
- ARP7: located in, EXP PMID:12609034; IEA; ISM
- AT5G63640: located in, EXP PMID:24316203; IEA
- GLYI4: is active in, IBA | located in, IDA PMID:31652571; IEA; ISM
- SBI1: located in, IDA PMID:21558554; IEA
- AT1G22160: located in, EXP PMID:24600465; IEA
- ATB' GAMMA: located in, IDA PMID:25307043; IEA
- RPT5A: located in, HDA PMID:15610358; IEA
- AGC1.7: is active in, IBA | located in, EXP PMID:16973627; IEA
- AT4G14450: is active in, IBA | located in, IDA PMID:28755319
- GLX2-1: located in, NAS PMID:9349270
- PCFS4: is active in, IBA | located in, IDA PMID:18298670; IEA
- PGM3: located in, HDA PMID:15610358; ISS; IEA; ISM
- OPS: located in, IDA PMID:28652362; IEA
- AT5G06450: is active in, IBA | located in, IDA PMID:28463111; ISS; IEA
- AT3G02530: located in, HDA PMID:15610358; IEA; ISM
- ACD2: located in, IDA PMID:16387834
- UGT87A2: located in, IDA PMID:22404750
- RD21A (Granulin repeat cysteine protease family protein): located in, IPI with AT4G27880 PMID:32453812
- AT3G14395: located in, IDA PMID:28649257
- PAE1: located in, IDA PMID:21199564; IEA
- GSTF7 (glutathione S-transferase 7): is active in, IBA | located in, NAS PMID:12090627; HDA PMID:15610358
- AT5G18600: is active in, IDA PMID:41645822 | located in, IEA; ISM
- ATL5: located in, IDA PMID:12711688; IDA PMID:18305007; IEA; ISM
- TOPP3: is active in, IBA | located in, HDA PMID:15610358; EXP PMID:19329567; IEA
- AT1G47370: located in, EXP PMID:28137883; IDA PMID:38480885; IEA; ISM
- AT1G55830: located in, IDA PMID:36618652; ISM
- AT1G17600: located in, IDA PMID:27699788; ISM
- AT3G06330: located in, IDA PMID:35274464; ISM
- SAL1: located in, IDA PMID:19077168
- CKA3: located in, IDA PMID:21735091; IEA
- PUM10: is active in, IBA | located in, IDA PMID:20214804; IEA; ISM
- AT5G28900: located in, HDA PMID:15610358; IEA
- RAD23B: located in, IDA PMID:20086187; IEA
- AT3G59350: located in, IDA PMID:35388459; IEA; ISM
- SAG24: located in, IDA PMID:23886624; ISM
- AT5G12980: located in, IDA PMID:33783355
- GAPC1: located in, EXP PMID:32651385; IEA; ISM
- AT3G26020: located in, IDA PMID:26517938; IEA; ISM
- MIPS2: is active in, IBA | located in, IDA PMID:20215587; IEA; ISM
- AT4G37880: is active in, IBA | located in, IDA PMID:22676313; IEA
- AT5G64600 (O-fucosyltransferase family protein): is active in, IBA | located in, HDA PMID:15610358
- GRH1: is active in, IDA PMID:37391902 | located in, ISM
- MKP2: is active in, IBA | located in, IDA PMID:20626661; IEA; ISM
- XTH12: located in, HDA PMID:15610358
- EMB2820: is active in, IBA | located in, IDA PMID:25315605; IEA
- TOR: is active in, IBA | located in, IDA PMID:21266656; IEA
- AT1G22610 (C2 calcium/lipid-binding plant phosphoribosyltransferase family protein): located in, EXP PMID:29259105; IEA
- FBR12: located in, EXP PMID:24163315; IEA; ISM
- GSTU8: is active in, IBA | located in, NAS PMID:12090627; ISM
- AT5G11350: is active in, IBA | located in, IDA PMID:31093672; IEA; ISM
- PP2A-3: located in, HDA PMID:15469496; IEA; ISM
- PRF4: located in, IDA PMID:11977080; EXP PMID:17933902; IEA; ISM
- PPa1 (pyrophosphorylase 1): located in, HDA PMID:15610358; IEA; ISM
- GRF6: is active in, IBA | located in, IDA PMID:28344081; IDA PMID:36053201; IEA; ISM
- SAT32: located in, IDA PMID:19210750
- IPK1: located in, IDA PMID:25155524
- AT2G45120: located in, IDA PMID:35956451
- GSTU12 (glutathione S-transferase TAU 12): is active in, IBA | located in, NAS PMID:12090627; ISM
- HOS1: is active in, IBA | located in, IDA PMID:11297514; IDA PMID:22960247; IEA
- HB-3: located in, IDA PMID:17706632; IEA
- AT4G17620: located in, EXP PMID:30949699; IEA
- AT4G08170: is active in, IBA | located in, HDA PMID:15610358
- TTL3: is active in, IDA PMID:36383676; IBA
- UXS3: is active in, IBA | located in, IDA PMID:27179920; IEA
- AT1G44790: is active in, IBA | located in, ISS; IEA; ISS PMID:24214398
- RST1: located in, IDA PMID:31455787
- AT5G18040: located in, IDA PMID:24728648; IEA
- AXS2: located in, NAS PMID:12969423; IDA PMID:32662159; IEA
- KOB1: located in, IDA PMID:14742875; IEA
- TIR: located in, IDA PMID:33924478; IEA; ISM
- BT4 (BTB and TAZ domain protein 4): is active in, IBA | located in, IDA PMID:19054356; IEA
- EIF3E: located in, IDA PMID:11029466; IEA; ISM
- LINC3: located in, IDA PMID:23396599; IEA; ISM
- AT3G14140: is active in, IBA | located in, ISS
- TPS03: located in, EXP PMID:20463089; IEA
- TRP1: located in, IDA PMID:19567478
- MC4: is active in, IBA | located in, IDA PMID:21395887
- AER: located in, EXP PMID:16299173; IEA; ISM
- AT3G22490: located in, EXP PMID:25005920; IEA; ISM
- AGB1: is active in, IBA | located in, IDA PMID:17158913; IEA
- AT1G80360 (Pyridoxal phosphate (PLP)-dependent transferases superfamily protein): located in, IDA PMID:23377040; IEA; ISM
- LARP1c: located in, IDA PMID:22965746; IEA
- AT3G24420: located in, IDA PMID:28970845; ISM
- SNRK2.3 (sucrose nonfermenting 1(SNF1)-related protein kinase 2.3): located in, IDA PMID:19880399; ISM
- NRP2: located in, IDA PMID:17122067; IEA
- NAP1;4: located in, IDA PMID:19228338; IEA
- NAP1;1: located in, IDA PMID:17041028; IDA PMID:19228338; IEA
- RR5: located in, IDA PMID:18642946; ISM
- AT1G04990: located in, IDA PMID:39456724
- AT2G35050: is active in, IBA | located in, IDA PMID:38128538; IEA
- CKS1: located in, IDA PMID:20018602; IEA
- VIP1 (VIRE2-interacting protein 1): located in, EXP PMID:17947581; EXP PMID:25093810; EXP PMID:31504762; IEA
- AT1G28070: located in, IDA PMID:39838097
- GSTU21: is active in, IBA | located in, NAS PMID:12090627; ISM
- ATG8E: located in, IDA PMID:15860017
- NAC053: located in, IDA PMID:21443605
- AT1G03920: is active in, IDA PMID:33215783 | located in, IEA; ISM
- ENGase85A: located in, IDA PMID:21796445; IEA
- ckl7: is active in, IBA | located in, IDA PMID:16126836; IEA
- MKK4: located in, HDA PMID:15610358; IEA
- TPX1: is active in, IBA | located in, EXP PMID:12913160; IEA; ISM
- AT3G03430 (Calcium-binding EF-hand family protein): located in, IDA PMID:19686372; IEA
- CYCD4;2: is active in, IBA | located in, IDA PMID:20018602
- BLI: located in, EXP PMID:20647345; IEA
- ATG6 (AUTOPHAGY 6): located in, EXP PMID:17259285; IEA
- AT2G27460: located in, IDA PMID:29390074; ISM
- ERD10: located in, IDA PMID:15356392
- LCL1: located in, EXP PMID:17363273; IEA
- UCH1: is active in, IBA | located in, IDA PMID:17559514; EXP PMID:22951400; IEA
- AT3G19240: is active in, IBA | located in, IDA PMID:33999950; ISM
- PP2A-4: located in, HDA PMID:15469496; HDA PMID:15610358; IEA; ISM
- AT5G38050: located in, IDA PMID:41675612
- CIPK13: is active in, IDA PMID:38980916
- ECT2: is active in, IBA | located in, HDA PMID:15610358; EXP PMID:29618631; EXP PMID:29643069; IDA PMID:32611605; 1 more
- AT2G39020: located in, EXP PMID:32633465; IEA; ISM
- AARE: located in, IDA PMID:22398639; IEA
- SERAT3;2 (serine acetyltransferase 3;2): located in, EXP PMID:15579666; IEA
- QQS: located in, EXP PMID:19154206; IEA
- LOS4: located in, IDA PMID:15598798; IEA
- ERF53: located in, HDA PMID:15610358
- ATB' DELTA (serine/threonine protein phosphatase 2A 55 kDa regulatory subunit B prime delta): located in, HDA PMID:15610358; EXP PMID:26517938; IEA
- AT5G51970: located in, IDA; ISM
- AT5G18650: located in, IDA PMID:23403577; IDA PMID:32788299; IEA
- YLS8: located in, HDA PMID:15610358
- P5CS2: located in, IDA PMID:17971042; IEA
- CUL1: located in, IDA PMID:12058059; IDA PMID:23319550; IEA
- MSRB6: is active in, IBA | located in, IDA PMID:37035039
- TPLATE: located in, HDA PMID:15469496
- PRSL1: located in, IDA PMID:22585556
- GSTU20: is active in, IBA | located in, NAS PMID:12090627; IDA PMID:17220357; ISM
- AT5G11460: located in, IDA PMID:29406622; IEA
- AT5G09830: located in, IDA PMID:24203231; IEA
- AT3G02840: located in, IDA PMID:21443605
- HDA05: is active in, IBA | located in, HDA PMID:15610358; IDA PMID:22363501; IEA
- AT3G20510: located in, HDA PMID:15610358
- ATB' ALPHA: located in, IDA PMID:26517938; IEA; ISM
- ARR4 (response regulator 4): located in, IDA PMID:11691995; IDA PMID:18642946; ISM
- TUBG1 (gamma-tubulin): located in, HDA PMID:15469496; IDA PMID:22144887; IEA; ISM
- AT5G66890: located in, IDA PMID:39939758
- TSL: located in, HDA PMID:15610358
- AT3G23600: located in, HDA PMID:15610358; IEA
- AT5G08560 (transducin family protein / WD-40 repeat family protein): located in, IDA PMID:22676313; IEA; ISM
- AT3G62820 (Plant invertase/pectin methylesterase inhibitor superfamily protein): located in, IDA PMID:36879425
- SEH1H: located in, EXP PMID:22288649; EXP PMID:22902705; IEA
- GSTF6: is active in, IBA | located in, NAS PMID:12090627
- AACT1: located in, EXP PMID:17120136; IEA; ISM
- AT5G47210: is active in, IBA | located in, IDA PMID:40478352; ISM
- AT4G26470: is active in, IBA | located in, IDA PMID:19686372
- PTB1: located in, HDA PMID:15610358; IDA PMID:20735772
- PAT1: located in, IDA PMID:10817761; IEA
- AT1G61850: located in, IDA PMID:24433169; IEA
- ALF4: is active in, IBA | located in, IDA PMID:14731255
- PHYB: located in, EXP PMID:15707897; IEA
- AT3G15351: is active in, IDA PMID:40026265 | located in, IEA
- TTN7: located in, IDA PMID:15972315; IEA
- ENOC: located in, IDA PMID:19223001; IEA
- AT4G22530: located in, IDA PMID:21443605; ISM
- NAC2: located in, IDA PMID:19887540
- LSM1A: located in, EXP PMID:23221597; EXP PMID:23620288; IEA
- SDG25: located in, IDA PMID:19726574
- SKIP2: located in, IDA PMID:17435085; IEA; ISM
- GRF9: is active in, IBA | located in, HDA PMID:15610358; ISS; IEA; ISM
- AtMT4b: located in, IDA PMID:22014117; IEA
- AT4G33400: is active in, IBA | located in, IDA PMID:33999950; ISM
- AT2G38610: located in, IDA PMID:35008936
- AT1G13350: located in, HDA PMID:15469496
- RGLG4: located in, IDA PMID:25788731; IEA
- UBC8: located in, IDA PMID:17355433
- SERAT2;1 (serine acetyltransferase 2;1): located in, EXP PMID:9830017; IEA; ISM
- AT1G79870: located in, IDA PMID:18952776; IEA; ISM
- DRT101: located in, IDA PMID:36799458
- EIP9: located in, IDA PMID:21700722; ISM
- ANK6: located in, IDA PMID:21395597; IEA
- EBF1: located in, IDA PMID:23166809; ISM
- TOPP2: is active in, IBA | located in, EXP PMID:19329567; EXP PMID:21222654; IEA
- PHB3: located in, EXP PMID:17525078; IEA
- AT4G34270 (TIP41-like family protein): located in, IDA PMID:29602224
- ATSERAT3;1: located in, EXP PMID:15579666; IEA; ISM
- AT1G12310: is active in, IBA | located in, IDA PMID:19686372
- eIFiso4G1: located in, HDA PMID:15610358; ISM
- CYP5: located in, EXP PMID:10715321; IEA
- MES16: located in, EXP PMID:22147518; IEA
- FBS4: located in, IDA PMID:34817930
- EIN2 (NRAMP metal ion transporter family protein): located in, EXP PMID:23070300; EXP PMID:25843012; EXP PMID:26496607; EXP PMID:26496608; 1 more
- AT3G07810: located in, IDA PMID:37773033
- AT4G00870: located in, IDA PMID:23935516
- emb1345: located in, EXP PMID:23104832; IEA
- CAK4: is active in, IBA | located in, HDA PMID:15610358; IEA
- CSP3: located in, IDA PMID:19556243; IEA
- MOB1-like: is active in, IDA PMID:33215783; IBA | located in, IDA PMID:26942722
- SAC52: located in, EXP PMID:19112492; IDA PMID:23886624; IEA; ISM
- OMT1: located in, HDA PMID:15610358; IDA PMID:25250906; IDA PMID:32354877; IEA
- AT3G19610: located in, EXP PMID:29133465; IEA
- HDA14: is active in, IBA | located in, IDA PMID:22363501; EXP PMID:22404109; IEA
- CRY2 (cryptochrome 2): is active in, IBA | located in, IDA PMID:26179959; IEA
- TOPP1: is active in, IBA | located in, EXP PMID:19329567; IEA; ISM
- AT5G56140: located in, IDA PMID:35008936
- AT2G19730: located in, IDA PMID:18305007; IEA
- AT5G12850: located in, HDA PMID:15610358
- AHP5: is active in, IBA | located in, IDA PMID:17122069; IDA PMID:18642946
- PMI1: located in, EXP PMID:26324877; IEA
- LTI78: located in, IDA PMID:21374086; IEA
- AT5G53260: located in, EXP PMID:25005920; IEA
- AT4G35160: located in, IDA PMID:26484897; IEA
- AT4G32560: located in, IDA PMID:36618652
- FHL: is active in, IBA | located in, IDA PMID:21884939; IEA
- AT3G46960: located in, IDA PMID:22511887; IDA PMID:27208312; IEA
- AT4G08790: located in, IDA PMID:30692244; IEA
- ARP5: is active in, IBA | located in, IDA PMID:19679120; IEA
- CAM2: is active in, IBA | located in, IDA PMID:23204523; IEA; ISM
- BASL: located in, EXP PMID:25843888; EXP PMID:27422992; EXP PMID:30429609; IEA
- PRF1: located in, HDA PMID:15469496; EXP PMID:17933902; EXP PMID:19200149; TAS PMID:8647830; 2 more
- GSTU15: is active in, IBA | located in, NAS PMID:12090627; ISM
- CCS52A2: located in, IDA PMID:20018602
- CYCA1;1: is active in, IBA | located in, IDA PMID:20018602
- AT5G60390: located in, HDA PMID:15610358; EXP PMID:21245040; IEA; ISM
- AT4G14310: located in, EXP PMID:20706207; IEA
- PLDALPHA2: located in, EXP PMID:10198096; IEA
- UGT84A2 (UDP-Glycosyltransferase superfamily protein): is active in, IBA | located in, IDA PMID:17217457
- MPK18 (mitogen-activated protein kinase 18): is active in, IBA | located in, IDA PMID:19392697; IDA PMID:28848569; IEA
- AT3G24715: is active in, IBA | located in, IDA PMID:27641502; IEA
- AT2G32850: located in, IDA PMID:37440281; ISM
- AT3G14100: located in, IDA PMID:24469793
- MEE14: located in, EXP PMID:26462908; IEA
- ROF1: located in, IDA PMID:19366428; IDA PMID:23133621; IEA
- ARPC1B (actin-related protein C1B): located in, HDA PMID:15469496; ISM
- AKR2: located in, IDA PMID:20215589; IEA; ISM
- FTSZ1-1: is active in, IDA PMID:40513778; IBA
- ORTHL: located in, IDA PMID:17892444
- AT2G28400: located in, IDA PMID:20238146; IDA PMID:33613604; IEA
- CSI1: located in, IDA PMID:22294619
- NIK1: located in, IDA PMID:19112492
- AT1G10585: located in, IDA PMID:21443605
- AT5G18760: located in, IDA PMID:35274464
- GSTU28: is active in, IBA | located in, NAS PMID:12090627; ISM
- AT4G18530 (lysine ketoglutarate reductase trans-splicing-like protein, putative (DUF707)): is active in, IBA | located in, IDA PMID:33458909
- AT1G18740: located in, IDA PMID:31297122; IEA
- NRP1: located in, HDA PMID:15610358; IDA PMID:17122067; IEA
- ECIP1: located in, IDA PMID:21631530; ISM
- PAPS2: located in, EXP PMID:19956626; IEA
- CKL13: is active in, IBA | located in, IDA PMID:16126836; ISS; IEA; ISM
- Tudor2: located in, EXP PMID:20484005; IDA PMID:25205572; IDA PMID:25736060; IEA
- AT5G60980 (Nuclear transport factor 2 (NTF2) family protein with RNA binding (RRM-RBD-RNP motifs) domain-containing protein): located in, IDA PMID:28229965; IDA PMID:38136569; IEA
- GA3OX1: located in, TAS PMID:9701576; ISM
- NDPK2 (nucleoside diphosphate kinase 2): is active in, IBA | located in, IDA PMID:10358052
- AT5G62460: located in, IDA PMID:27605931
- AT1G31500: located in, IDA PMID:31093672; IEA
- AT5G05840: located in, IDA PMID:41876266
- ARR3: located in, IDA PMID:18642946
- AT1G04300: located in, EXP PMID:26867179; IDA PMID:28351989; IEA
- TYRDC: is active in, IBA | located in, IDA PMID:19450582; IEA; ISM
- PRK6: located in, IDA PMID:26961657
- AT1G72860 (Disease resistance protein (TIR-NBS-LRR class) family): located in, IDA PMID:33924478; ISM
- AT2G32760 (UV radiation resistance-associated protein): located in, EXP PMID:29184027; IEA; ISM
- AT1G16510: located in, IDA PMID:23396598; IEA
- CYT1: is active in, IBA | located in, EXP PMID:23424245; IEA; ISM
- CSD1: located in, NAS PMID:1731963; ISM
- AT5G03380: located in, IDA PMID:41167160
- PGIP1: located in, IDA PMID:35468894
- VOZ2 (vascular plant one zinc finger protein 2): located in, IDA PMID:22904146; IEA
- AT1G08410: located in, EXP PMID:25319368; IEA
- ANAC087: located in, IDA PMID:21443605
- AT1G67120: located in, IDA PMID:30755475
- AT2G33730 (P-loop containing nucleoside triphosphate hydrolases superfamily protein): located in, HDA PMID:15610358; IEA
- AMI1: is active in, IBA | located in, EXP PMID:12620340; IDA PMID:16738862; EXP PMID:27135507; IEA
- AT5G66240: located in, IDA PMID:26940493; ISM
- AT2G26490: is active in, IBA | located in, IDA PMID:27468890; IEA
- 4CL1: located in, IDA PMID:23175744
- NAKR3: located in, EXP PMID:26909945; IEA
- FLP1: is active in, IDA PMID:40020678
- DSEL: is active in, IBA | located in, IDA PMID:21477884; IEA
- AT5G53270: located in, EXP PMID:25005920; IEA; ISM
- AT5G42050: is active in, IBA | located in, EXP PMID:21277785; IDA PMID:28633330; IEA
- BOP1: located in, IDA PMID:20118228; IEA; ISM
- AT4G39860 (hematological/neurological-like protein): located in, HDA PMID:15469496
- ERD9: is active in, IBA | located in, NAS PMID:12090627; ISM
- GAPC2 (glyceraldehyde-3-phosphate dehydrogenase C2): located in, EXP PMID:18298409; EXP PMID:32651385; IEA; ISM
- TAP38: located in, HDA PMID:15610358
- AT2G32140: located in, IDA PMID:38480885
- NDPK1: is active in, IBA | located in, EXP PMID:19329564; IEA; ISM
- AT1G77680: located in, EXP PMID:11130712; IEA; ISM
- D6PKL2: is active in, IBA | located in, HDA PMID:15610358
- TRX3: is active in, IDA PMID:41645822 | located in, IEA; ISM
- AT1G06210: is active in, IBA | located in, IDA PMID:22639582; IEA
- GSTU25: is active in, IBA | located in, NAS PMID:12090627
- GLC: located in, IDA PMID:22872756; IEA; ISM
- CER7: located in, IDA PMID:17351114; IEA; ISM
- ESP: located in, EXP PMID:17369373; IEA; ISM | is active in, IBA
- AT5G67630: located in, IDA PMID:40015274
- NAC13: located in, IDA PMID:21443605
- AT4G39670: located in, IDA PMID:21443605; IEA; ISM
- AT1G48210: located in, IDA PMID:35388459; IEA
- DEK1: located in, IDA PMID:18952779; IEA
- SAP10: located in, IDA PMID:21443605
- GSTU14: is active in, IBA | located in, NAS PMID:12090627
- AT1G06700: located in, IDA PMID:35388459; IEA
- SSP5: located in, IDA PMID:20513350
- IAA8: located in, HDA PMID:15610358; IDA PMID:22912871
- AE7: located in, EXP PMID:23104832; IEA
- AT2G47880: is active in, IBA | located in, IDA PMID:28319056; IEA; ISM
- LSU1: located in, IDA PMID:36769138
- BUBR1: located in, IDA PMID:19710914; IEA
- RHA2B: located in, IDA PMID:21478367; IEA
- AT2G29500 (HSP20-like chaperones superfamily protein): located in, IDA PMID:21443605; IEA; ISM
- CPK29: is active in, IBA | located in, HDA PMID:15610358
- WNK4: is active in, IBA | located in, HDA PMID:15610358; ISM
- BPA1: located in, EXP PMID:18845362; IEA
- BZO2H1: located in, IDA PMID:16957775; IEA
- MIZ1: located in, IDA PMID:22285304
- EDE1: is active in, IBA | located in, IDA PMID:21558460; IEA
- YKT61: located in, IDA PMID:32918784
- AT4G12810: located in, IDA PMID:28575660; IEA
- AT3G57480: is active in, IBA | located in, IDA PMID:29194659
- AT5G17410: located in, IDA PMID:20935636; IEA
- CPK14: is active in, IBA | located in, IDA PMID:19686372
- GRF3: is active in, IBA | located in, IDA PMID:25122152; IEA; ISM
- ATB' BETA: located in, IDA PMID:26517938; IEA
- CTF7: located in, EXP PMID:20671110; IEA
- AT2G05160: is active in, IDA PMID:35909782; IBA
- AT4G14350: located in, HDA PMID:15469496; IEA
- TOPP4: is active in, IBA | located in, EXP PMID:19329567; EXP PMID:25560878; IEA
- AT3G23170: is active in, IBA | located in, IDA PMID:28755319
- AT3G51700: located in, IDA PMID:40106934
- AT2G42910: is active in, IBA | located in, HDA PMID:15610358; ISM
- emb2191: located in, IDA PMID:25315605; IEA; ISM
- AT1G51570: located in, EXP PMID:29259105; IDA PMID:29742441; IEA
- CIP8: located in, IDA PMID:10488108; IEA
- TLP3: located in, EXP PMID:22751378; IEA; ISM
- CXE12: located in, NAS PMID:17519238
- XK-1: located in, HDA PMID:15610358
- EMB2107: is active in, IBA | located in, IDA PMID:19252082; IEA
- AHG2: located in, EXP PMID:15019988; EXP PMID:15247430; IEA
- AT2G41090: is active in, IBA | located in, IDA PMID:26315131; IEA
- LSM6B: located in, EXP PMID:23221597; IEA
- AT2G40120: located in, HDA PMID:15469496
- MAD2: located in, IDA PMID:19710914; IDA PMID:22457071; IEA
- RTL2: is active in, IBA | located in, IDA PMID:18158302; IEA
- DCP1: located in, IDA PMID:17485080; IEA
- NMD3: is active in, IBA | located in, IDA PMID:22558264; IEA
- HDA08: located in, IDA PMID:22363501; IEA
- NADK3: located in, IDA PMID:16856986; IEA; ISM
- BBD1 (bifunctional nuclease in basal defense response 1): located in, IDA PMID:33805821; IEA
- AT2G41970: located in, IDA PMID:35388459; IEA; ISM
- Y14: located in, IDA PMID:16953428; IEA; ISS
- AT3G03360 (F-box/RNI-like superfamily protein): located in, IDA PMID:23166809
- AT5G43960: located in, IDA PMID:38136569; IEA
- AT4G16360: located in, IDA PMID:30003611; ISM
- AT4G01000: located in, IDA PMID:38558017; IEA
- CIPK23: located in, HDA PMID:15610358
- MPK4: is active in, IBA | located in, IDA PMID:15990873; IDA PMID:21098735; IEA
- SPI: located in, EXP PMID:26133670; IDA PMID:29209342; IEA
- EDA39: located in, IDA PMID:22572939; IEA
- AT2G30120: located in, EXP PMID:18156133; EXP PMID:21282526; IEA

Identifier: GO:0005737
Parent terms: is a cellular anatomical structure; part of intracellular anatomical structure
Child terms with annotated genes: cytoplasmic ubiquitin ligase complex (5); protein phosphatase type 1 complex (6); cytoplasmic exosome (RNase complex) (9); phagophore assembly site (25); mitochondrion (4618); vacuole (1165); endoplasmic reticulum (1412); endoplasmic reticulum-Golgi intermediate compartment (18); Golgi apparatus (1381); cytosol (2912); eukaryotic translation initiation factor 2 complex (9); eukaryotic translation initiation factor 2B complex (9); eukaryotic translation initiation factor 3 complex (22); eukaryotic translation elongation factor 1 complex (4); nascent polypeptide-associated complex (7); cytoplasmic microtubule (77); cell cortex (138); acetolactate synthase complex (1); anthranilate synthase complex (2); carbamoyl-phosphate synthase complex (2); protein farnesyltransferase complex (3); Rab-protein geranylgeranyltransferase complex (5); acetyl-CoA carboxylase complex (4); phenylalanine-tRNA ligase complex (2); cell plate (48); phragmoplast (110); plastid (5666); preprophase band (30); eukaryotic translation initiation factor 4F complex (11); methionyl glutamyl tRNA synthetase complex (1); translation release factor complex (4); membrane coat (69); SNARE complex (57); SCAR complex (8); cytoplasmic vesicle (836); N-terminal protein acetyltransferase complex (9); Atg12-Atg5-Atg16 complex (3); proteasome storage granule (4); methylosome (1); pICln-Sm protein complex (7); SMN-Sm protein complex (12); urease complex (1); cytoplasmic ribonucleoprotein granule (223); microbody (371); endosperm protein body (4); RAVE complex (1); tricarboxylic acid cycle heteromeric enzyme complex (11); perinuclear region of cytoplasm (33); signal recognition particle (12); Ski complex (2); germ plasm (3); phagophore (6); cytosolic translation preinitiation complex (23); phosphopantothenoylcysteine decarboxylase complex (2); iron-sulfur cluster assembly complex (9); Atg1/ULK1 kinase complex (4)
